artery disease (part 1 of 2)
Homo sapiens, Harmonizome dataset GWASdb SNP-Disease Associations

A vascular disease that is located_in an artery. (Human Disease Ontology, DOID_0050828)

Link: http://jjwanglab.org/gwasdb/gwasdb2/gwasdb2/go_trait/DOID:0050828
Set type: disease
Association: gene-disease associations by manual GWAS curation
Measurement: genetic association by data aggregation from genome-wide association and other genetic association studies

Genes (3978):
APOC1, LDLR, CELSR2, LPA, GCKR, APOB, VKORC1, PON1, MTHFR, HNF1A, FADS1, HMGCR, ABCG8, TMEM258, ABO, SUGP1, TBL2, KNG1, DOCK7, MYRF, ZPR1, F13A1, CETP, FADS2, POC1B,
F5, CYP2C9, FEN1, APOE, CDKN2B-AS1, PCSK9, ABCA1, F7, ARHGEF3, ALDH2, LIPA, LOC157273, HPR, ICAM1, CFAP251, HRG, GTF2H1, ACKR1, LDAH, IL6R, TOMM40, CASR, GALNT2, F12, HECTD4,
ICAM5, JMJD1C, LPL, HFE, HNF4A, HYDIN, SH2B3, NECTIN2, MYH7B, STX4, DSCAML1, SLC22A1, SELP, LIPC, PSKH1, FADS3, PFN3, HLA-DRA, ST3GAL4, GGT1, BUD13, MCF2L, KCNQ1, CFH, CRP,
NT5C2, TOP1, ATXN2, CPS1, S1PR2, HPS5, TCF7L2, ELOVL2, DNAH11, CSK, NOX4, CBS, CCND3, TMPRSS6, PHACTR1, NPC1L1, ZFPM2, MRPL4, ZFAT, GPAM, RCL1, ABCG2, BRAP, F11, TRDMT1,
MTARC1, SYCP2L, APOA5, AGXT2, DDAH1, PLPP3, BAZ1B, LUC7L, DNM3, NRXN2, PPM1E, MACO1, TMCC2, RAB3IL1, USP24, LEPR, CERT1, AFF1, SYNE2, PRKN, MACROD2, STX1B, MLXIPL, TTC39B, ZNF668,
CARMIL1, PTPRD, PRSS8, KAT8, ZNF646, BCKDK, ZC3HC1, ZC3H3, F10, MYL2, PLEC, RORA, RYR3, ITGA4, FTO, CDKAL1, RGS14, PLEKHA7, DOCK4, NYNRIN, FUT2, SLC39A8, CNNM2, SPATA31H1, CSNK1G3,
GPC6, DOK7, DNAJC21, SLC22A12, ABCG5, PRKCE, SETD1A, RAB3GAP1, NLRP3, CNTNAP5, ABCB11, ASPM, UGT1A10, F13B, ICAM3, MEF2C, PIGQ, ZNF101, CSMD1, CFHR5, MARCHF8, PSMA4, ITPK1, PLA2G3, CDH13,
PINX1, COL4A2, APOH, PDE4A, DOCK6, LOC100507389, F2, BCL7B, RBMS3, FRK, TAOK1, CERS4, RNF43, PACRG, GLT1D1, GP1BA, NAV2, SIK3, ZBTB41, PRKAG2, CD36, VLDLR, PEAR1, CACNB2, CABCOCO1,
RNF150, ULK4, CPLX2, CMIP, ZNF512, PTPN11, TFR2, SPTY2D1, UBE2L3, TSHZ2, G6PC2, NVL, PLCE1, GMIP, PLXNA4, EHD3, EFCAB13, CAPN3, PLG, ACE, MARCHF10, GLIS3, FANCA, NCAN, ADAMTS7,
PSMD13, STK32B, FGF14, TRPS1, GPN1, CUX2, TCF21, CUBN, HERPUD1, CMTM6, DNAJC6, ANKDD1B, SERPINE1, PPARA, LRPAP1, AKR1C4, SLC17A3, SORCS2, SLC2A9, TNFRSF13B, SMARCA4, CACNA2D3, ANKRD31, BTN2A1, RUNX1,
ERGIC1, MSRA, PLA2G7, NAT8, NPRL3, KCNMA1, ASIC2, PBX4, RAD50, COL13A1, SGCZ, LYRM4, NTAN1, DPP10, ACSS1, SMG6, SLCO3A1, ROBO2, TYW1B, ERG, SLCO1B1, AGBL1, PRKCA, LARGE1, ARVCF,
NFATC3, DNAJC13, INSR, UBE2Z, IGF2R, IRAG2, PSMB4, BRCA2, LDHA, FRMD5, ATP2B1, CP, JPH3, C8orf34, NPAS3, MDGA2, CCDC63, NALF1, ARHGAP42, NTM, CTNNA3, SLC34A1, CUL9, CACNA1C, SNX17,
ATXN1, PCSK5, OSGIN1, TSBP1, ANKS1A, TPM4, PTPRN2, VOPP1, LZTR1, SEMA5A, SCUBE1, ACOXL, G6PD, PCIF1, FUS, SYT17, PYDC1, ITGAL, NKAIN2, GRM8, CCT2, SLC30A8, NAALADL2, NCOR2, CYP17A1,
TREM2, EXOC3L4, ASTN2, SOX5, SLC9A9, HHIPL1, NRG1, MECOM, KIAA1217, IRF8, DLG2, CTCF, DLC1, NUTF2, MRAS, HDAC4, WDFY4, HDAC9, MADD, CNTN5, SLC28A3, MTR, ST6GALNAC3, NSD1, CHRNA3,
PLEKHG1, IGF2BP2, MAGI1, TAF4, NOS3, CHLSN, CYP4F2, TRAPPC9, OASL, TTC27, SETBP1, CNTN4, PAPPA2, RPA3, ESRRG, THRB, TNR, CLMN, RNF213, RBFOX1, ATP10D, CA10, MAML2, LDLRAD4, CNTNAP2,
ACAD10, TNXB, CTNNA2, ADGRB3, CFHR4, RBM20, IFI16, JAZF1, ANO3, PRMT7, FES, PKHD1, RPH3A, KCNQ3, SLC25A27, GRIN2A, FMNL2, ARL15, WWOX, JAKMIP1, MPPED2, PKD2L1, MIA3, FRMD4A, WDR12,
PAX5, CFHR2, SLC17A4, C12orf43, EPB41L2, CSTA, LRRC3B, MYO6, ALG14, OPCML, FOXP1, LARGE2, SAA1, LOC643542, IL33R, PSMD3, RAVER1, PAMR1, TCF25, PCNX2, CACNA2D1, EMC8, ZNF664, THPO, PABPC4,
FOXN3, TDRD6, ADAMTSL1, FHIT, TMPRSS15, SH3BP4, ITGAM, PHC1, FAM117B, PRDX1, RAF1, NAA25, FPR3, SLIT2, COBLL1, SNX29, NCAM1, CST2, TMEM132D, CXCL12, LTBP2, TEKT5, ZNF532, TP63, HHAT,
LVRN, CCSER1, CABLES1, TMEM229B, PEPD, MUC22, GRM1, LRP2, TNNT3, PITRM1, STARD13, CPNE4, BRIX1, NELL1, CNTN1, KCNIP4, LOC145837, SPMIP4, PML, ZNF385B, ANXA9, CR1L, SORCS3, LTBP1, CYP39A1,
ATP2B2, STARD3, TMEM131L, OR4X1, FRMPD1, GRIK4, ASAP3, EHBP1, ASB18, NR1H3, GNAL, GRID2, IVD, FGF21, SAMD12, MGLL, NEGR1, TTC7A, MEGF11, PRDM16, UHRF1, SLC12A8, ZNF618, UBE2Q2P1, SYNE1,
PLCD3, MTMR3, PHLDB1, TPTE2, SGCD, SEPTIN9, TSPAN9, TLE1, CCDC141, L3MBTL4, MYT1L, HS3ST4, MAP7, BAG6, COL8A1, NUP93, LDHC, DIDO1, GRIK2, FAM13A, GRK6, LRP1B, RELA, DOCK1, ABCC1,
KIF1B, SPTBN4, RAD1, THSD4, MYO16, PTPRJ, PDXDC1, MET, PTPN2, GTPBP10, LOC100506403, EVI5, CDC37, MARCHF1, IGSF5, ALDH1L1, TMEM71, FAM135B, PLA2G15, CSMD3, FLJ46010, SLC22A3, FAR2, SBF1, OR9G1,
CERS6, ADGRD1, PNPLA3, PLXNA2, PLA2G6, XKR6, F2R, ITPR3, EDNRA, PHACTR2, FLVCR1, ATL1, LIMCH1, BAK1, SCD5, ZNF257, BMAL1, SHLD1, VPS35L, CASZ1, TLE2, ITGA11, EDC4, PXK, KIRREL1,
ANKS1B, TEK, LDB2, IFT172, SPAG16, GLIS1, RBFOX3, CFAP45, APOC1P1, CDHR1, NFIB, LHFPL3, GPLD1, NUP210, ARL5B, HOTTIP, GPRC6A, COL11A2, TOM1, ATP8B1, FLT1, GPSM3, MAST4, ZBTB16, MTHFD1L,
AKAP13, IMPA2, ELOVL5, DPYD, LY86-AS1, LINC00578, SLC35F1, TRIM65, FUT7, SLIT3, KCNJ11, WNK2, SLC22A23, ADRA1A, DPEP2, PARD3B, ABCC4, ZDHHC14, YEATS4, GOSR2, FMN2, CADPS, KCNN3, ZHX2, MMAB,
LHPP, SHB, LRRC4C, CYP24A1, DLGAP1, LUZP2, SORCS1, LAMA1, CNTN6, THADA, TFF1, KIF26B, RGS7, CDH4, TTC23L, LRCH1, RIMS1, KCNH5, COL24A1, MICB, PNPT1, BABAM2, TRIM37, EHMT2, CAMTA1,
GCSAML, SLFN14, IRF5, PDE10A, CARINH, OAS3, MKLN1, ADAM23, ZNF652, CHL1, ABCB5, RAD51B, AGER, FSTL4, COL23A1, EYS, LGI2, CCDC102B, CREB5, ADCY2, EPHB1, FAM120A2P, PCDH15, NFATC1, LOC339975,
AR, DAW1, CLEC16A, GAB1, PTPRT, LPP, CELF2, PCSK2, SOX6, DNER, CRB1, CAD, KALRN, BCAT1, MCCC2, ADGRL2, ILF3, FCRL5, STK10, SCARB1, CDKN2A, FRMD6, MTSS1, ARID1B, TTC9,
PROCR, CTDSPL, USH2A, FAM163A, FAM107B, AGT, STXBP6, NGEF, MTMR2, KLF12, VSIG8, GTF3C2, PALM2AKAP2, ANTXR1, ZFHX3, HK1, MATN2, PLXDC2, PRKG1, CHODL, ABCC9, ASH1L, EIF2AK1, DAB1, COL27A1,
FBXL7, ARNT2, RAP1GAP2, AGMO, GRIA1, FCRL1, ABLIM1, PRICKLE2, SMOC2, POU6F2, ESR1, GUCY2D, RSAD2, EFEMP1, ADTRP, KCNQ5, SLC14A2, ZNF423, ARHGAP24, LINC03122, FHOD3, ANKRD6, DNAJC5B, FCRL2, ADARB2,
TRIM58, TEAD3, SYBU, SPTBN5, PAK5, IGSF21, PSD3, GABBR2, MAGI2, SAMM50, UGGT2, LPAL2, SLC26A9, ALPL, EDEM2, MLIP, GRK5, ASPA, FNDC3B, TBXAS1, NOTCH4, CLNK, CDH11, PRELID3B, SPARC,
DIP2C, FBN1, FGD5, TRPM1, ZNF664-RFLNA, CFL1P1, PTN, CDON, MYH14, DGKI, PTGDR, ALK, NRXN3, DMXL2, ITPR2, GRIP1, WDR81, NBEA, DNAI3, NIN, LINGO2, PDE4D, PCMTD1, AP3B2, ABCA8,
NCALD, KIAA0825, VIT, PIGN, SYT9, BACH2, STX8, CTNND2, ATP13A5, RALYL, CHRM3, PFKP, SOBP, ARHGEF28, LOXHD1, GRM7, THSD7B, MIX23, TRPM3, CADM1, SRGAP3, LMAN2, GPC5, MYO7A, GSDMA,
CAMK1D, VANGL1, ADCY8, KCNN2, TRAFD1, CORIN, PPARGC1B, MEAF6, DNM2, BCAP29, EPS15L1, SMG8, KLF6, PHF20L1, ADAMTS9-AS2, PRKCH, SPTA1, A2ML1, DOCK8, AP2B1, LAMA3, MYO3B, NLRP1, CADPS2, HRH4,
WDR72, BFSP1, LINC00240, MPO, MTHFS, NOS1AP, CRPPA, HAO1, DAGLB, GUCY1A2, TG, SMAD3, KIAA0319, GNG4, ARHGEF11, PPARG, DOCK9, GRTP1, BCAS3, ANGPTL4, PDGFC, ARL6IP6, PID1, MFN2, SNX13,
RBM5, JCAD, MPP1, POU2F3, PEBP4, COBL, WHR1, FGGY, ETV3L, ZNF204P, NFATC2, ABTB3, ATP1A2, PDGFB, SDC2, WARS2, ARSJ, PLCG2, SYTL3, SLC66A2, ANKMY1, PGS1, UNC5C, PMS1, CDH8,
KCNMB2, TRIO, ABI3BP, CASC15, TMEFF2, ASH2L, PPT2, GPATCH2L, RGS6, MYH15, ADAM17, ERBB4, SHANK2, HIGD1C, SUSD6, KLHL29, CLCN6, TMPRSS4, LSP1, CD226, BRF1, TRIM47, ATG4C, GRID1, TMEM233,
MUCL3, ALOX5, CDHR3, FNDC4, PCGF3, FAM162A, PYGB, UMOD, DIAPH3, PRIM2, TTC7B, SYN3, DTWD2, CD82, DAP3, INVS, PTCD1, CACNA2D4, PRR11, ATP6V1C2, ANOS1, MEF2D, KDM4C, ATP1A4, BNC2,
NIBAN2, EYA4, AGAP1, GALNT18, SLC4A1AP, NTMT2, OFCC1, OLFML2B, DGKD, CBL, PKD1L2, DNAH5, RSPO3, CAMK2B, STAB1, FBN2, SLC7A8, LOC338667, ASAP2, KCTD10, HLA-DOA, CARS1, IRF1, GPR39, NPR1,
RGS17, FCER1A, GALNT13, MALRD1, GTF2F2, EPHA6, TSPAN13, NOD1, IQCK, MBP, PRKAB1, ST3GAL1, SLC44A3, SVIL, CKAP5, PLCB4, UTP20, SCGN, TGIF1, ADAMTS12, CD2AP, VEPH1, MINDY4, MSTO2P, TMEM163,
LY6G6F, CCDC6, GRM3, EIF2B4, PPM1G, CD109, CYP2U1, AFF3, QSOX1, BAALC, EGFLAM, ZNF513, DCPS, KIF16B, NRBP1, ORM1, BRD3, SLC25A45, BAZ2A, BAZ2B, GUCY1A1, FAH, KCNK13, ARHGEF10, TNIK,
PRMT8, BET1L, GRIA4, RYR2, LRP4, ERP44, EMID1, ARHGAP25, GPRC5B, MGAT4C, RASGRF2, CALHM2, FGFR4, MAPKAP1, SRRM4, TMEM266, IGF1, HCG27, KCNB1, CHRDL1, TMEM232, SHC1, MSI2, ZSCAN31, COMMD10,
PHLDB2, NLGN1, PPP1R9A, GPAT4, TMEM181, GCK, SYDE2, SCN3B, PDE3A, TMOD1, EXT1, CPO, COL25A1, BTN3A3, AK4, ZBBX, MCF2L2, CCP110, KAZN, NTRK2, STKLD1, PLXND1, CHSY3, HS3ST2, C2,
BMPR1B, LAMB1, KAT2B, LAMP3, FOXP2, LRP1, DAB2IP, DARS1, ACTN1, SKIC2, ADAM12, NUMB, DYNC2H1, MTHFD1, ZNF626, PPP2R2C, SRGAP1, CENPC, GALNTL6, RNF144B, BCL10, SVEP1, TIMM23, FKBP7, SEZ6L,
TPCN2, LRP5, MICA, UBA6, DSCAM, STAB2, KIF12, DTNBP1, SETD5, CDK6, LRRC49, TRDN, GPR180, FBLN5, AK5, AGPAT1, KCTD1, SBF2, PPARD, MARCO, LOC643339, AIRE, MYOM1, ADAMTS16, UNC13C,
MYO1D, HCG18, HLA-B, ENTREP2, PNPLA1, IRF6, AVEN, PARP9, PICALM, ZNF165, TM4SF5, MIR99AHG, UNC5A, CREB3L2, ELMO1, LINC00320, GATAD2A, MIR100HG, ST3GAL3, N4BP2, OR51E1, CEP128, TFPT, PRRC2A, OPN5,
FEM1C, GABRG3, ACVRL1, ARSB, NRDE2, SCAND3, PTPRG, ANO7, SPSB1, DTNB, SPEF2, HCN4, LOC284395, SLC38A4, NYAP2, KHDC1L, KDM4B, MYH11, FBXL17, KPNA1, SEPTIN11, WWTR1, GRK3, IQCN, PAPSS1,
PROC, POMC, CLSTN2, ST8SIA1, APLNR, RNF152, LMBR1, GPANK1, ZFYVE28, FAM187B, MOXD1, MYO5B, BIN1, DLGAP2, LRRN2, TMEM14A, HPCAL1, DAXX, FAM194C, TIAM2, ACO1, USP15, TYK2, SORBS2, DRD2,
TAPBP, ZNF57, OTUD7A, SV2C, SEMA7A, AMPD3, CCBE1, DBN1, LINC02145, NFE2, NAALAD2, PIBF1, FAM228A, RPS18, PSORS1C1, GALNT14, AFG2A, DDX6, APOLTP, SGK1, STOX2, SMR3A, SOSTDC1, COL26A1, IGFBP4,
PVT1, RTN4, CMTM8, HS6ST3, TPTE2P6, UTP25, ACR, KIAA1958, SLC12A9, CACNA1I, FOXK1, DNAH2, TTC28, MEOX2, LOC554223, KPNA5, ADGRG5, CLDN16, TBC1D4, C19orf38, TRIP6, THAP10, SGCG, PCDH9, SAV1,
OAS2, PDE1C, HBA1, DENND4A, EIPR1, TF, HMGXB4, TRIM61, CCDC47, REPS1, VMP1, DAGLA, TTC41P, ANGPTL8, TMEM79, USP6NL, POLR2A, MSH5, HLA-F-AS1, POLR3B, EXOC4, ZMIZ1, DGKB, PLB1, OXTR,
CD1E, FGF12, SPNS2, BCAN, TULP1, ODAD2, KIRREL3, STAU2, SP140, COL19A1, TP73, HMCN1, IL20RA, GRIN2B, CLCNKA, BHMT, HPGDS, FYN, DCC, VGLL4, TAP1, APBB2, COL5A3, RBM47, ZNF217,
CCT5, SMIM23, CCN3, SETD2, FBXL13, PDIA5, AHCYL2, LDAF1, C7, CD44, EI24, PRR5L, SGMS2, MIDEAS, SLC24A5, ACAN, EPB41L4A, GRM5, CYP19A1, ALDH7A1, SORL1, PRKD1, GRAP2, HUNK, SLIT1,
TMEM106B, PHF21B, ARHGAP10, DDX55, C3, SLC31A1, BEST1, TDRP, ENPEP, SERPINC1, CD276, RAB3C, ERCC3, ALB, SMARCAD1, KCNT2, NNT, CARMN, TM4SF4, KLHDC4, RAI14, PRPF31, ZDHHC19, OR6N1, SCG5,
TMEM26, CHKA, RELN, DCHS2, ETFA, ZRANB3, SLC16A10, GCNT2, ALDH1B1, TGFA, MCC, SEC24D, ST8SIA4, R3HDM1, CARM1, MON2, CDS1, PKHD1L1, ADAM29, WBP2, SPATA17, NPR3, TMC1, FBXO15, C1orf220,
SLC6A1, DCUN1D2, GBP2, DPYSL2, DYNLT5, GADL1, KLHDC7A, TMC5, KCNG3, TNFRSF11A, LRIG1, COL1A2, HCG9, AFAP1L1, PLXNC1, LARP6, FAM3B, CCDC178, HSDL2, TRMT9B, KLK11, MCTP1, UBTD2, SBNO1, PNLIPRP2,
GPR160, KCTD16, ZBTB37, FREM1, SERGEF, KDM1B, SMYD3, MIOS, COL4A1, RNF144A, MME, PTPN9, ZNF600, PARVB, HIVEP1, ESR2, GGA3, CDH23, IFITM10, HDGFL3, EPHA3, NPAS2, GALNT15, ALDH9A1, TBC1D1,
ENG, FGFR2, SLC13A1, CAPZA1, LINC00347, ABHD3, GSK3B, WFS1, INTS9, MAPKAPK3, IL1RAPL2, METTL15, CNTN3, LY86, NRXN1, PDE9A, PDE8B, OSBPL10, EED, MAP3K4, NTRK1, IP6K3, DOCK5, KIAA1549, CERS3,
ABL1, ACOT11, FDFT1, CNNM1, CHN2, WDR7, SLC24A4, C1orf21, KLF7, ERC2, CXCL2, ZMAT4, YWHAZ, CYP4F12, AQP10, XRCC1, BMPER, DNMT3B, BRINP3, DAPK1, SYNPR, IGF1R, C4orf33, TBC1D16, RAP1GAP,
TPM1, ERCC6L2, RORC, TRIM27, STPG2, CALCR, PALLD, SHPK, ITGA9, FBN3, ILKAP, METTL25B, CNTNAP4, CNIH3, CACNA1E, CACNB4, ASS1, ARHGAP44, HLCS, EBF1, IQCJ, EMSY, TRIM9, PTPRM, LCP1,
MFHAS1, AUTS2, SULF1, CARD10, SEMA3D, MTUS2, HMGA2, GARNL3, PXDNL, SCHIP1, ST8SIA6, EHMT1, WDR5B, NDST1, WDR49, BCAS1, IL1RAP, CBLC, CELF4, ADAM19, NAV3, PGR, ATP8B4, NCR3LG1, RASGEF1A,
PRR7, SDK1, ADGRL3, PCYT1A, COLGALT2, ABCA4, TTC24, LOC284294, LRRC7, MAP4, PCNX3, DPEP3, XPO7, TERT, RPS11, NEBL, ATF6, RRM2, PIP4K2A, VTI1A, GALM, KSR2, GNAO1, TOR1B, NSMCE2,
PITPNC1, SPTBN1, PDZD2, AOPEP, SH3PXD2A, MAP3K1, LOXL2, PIEZO1, TASP1, GYS2, NUP35, FOXO3, RNF10, RPA1, ADARB1, DOK6, ASPH, NOTCH2, TYMP, BOLL, RNF145, PPP4R3B, SIRPB2, ACYP2, SHROOM2,
OCA2, PABPC1L, TAFA5, KCNH1, KCNB2, LOC100505938, PTPRZ1, SH3GL3, RHBDD2, C1orf52, FSTL5, P3H2, PDE4B, FKBP15, ANK3, OSBPL6, LRMDA, FBXO40, RGS12, SLC35F3, NRG3, GATC, SPHKAP, DFFB, LINC00558,
METTL16, IPO7, PDE8A, CCDC162P, TAOK3, OR2L13, TGFBR3, PKNOX2, KCNH8, TNS3, DDX54, LOC100507053, COPZ1, TNNT2, BAD, ATG7, KCNK2, AMPH, IL33, ABTB2, CCDC60, PLCB1, BACE2, PPM1H, CFAP77,
CDKN2B, TSPYL1, ZSWIM6, TMEM132C, IPCEF1, HIVEP3, NELFCD, AP1G2, SRRT, MYO10, LOC100288974, LRRTM4, SNRPN, RBMS1, TNS1, TAP2, FSD1L, QTGAL, ROBO1, CACNA1H, PRDM15, CXADR, TMEM245, DAAM1, FBXO32,
ARHGAP28, AIM2, BTN2A2, IL17RB, ALPK1, SLC35F5, LDHAL6A, ATF2, LARS2, NRSN1, PHEX, OTUB1, WRN, DYM, APCDD1, PCGF5, ZBTB7B, ERN1, JARID2, MICAL2, TSPAN5, TFAP2B, DEGS2, VTA1, MINDY2,
NXPE4, LAMA2, STARD9, CADM3, TENM4, SCN2A, AKR1C3, CPNE5, PSMF1, PPFIA2, NMNAT2, DDR2, ZNF583, HTRA1, PHACTR3, ADAMTSL3, QRICH2, RNF8, NOX3, PTGFR, NCSTN, LOC646626, STEAP1B, MAP3K20, ADORA3,
SMPD3, STIM1, PBX1, HLF, FCRL3, DCDC2, COL9A1, PDK1, SIRPA, XRCC4, AGPAT3, HJV, TGFBR2, GFOD2, TPD52, NEURL1, STK39, EVC2, RCSD1, TEX101, MYO9B, AGPAT4, NDUFA10, RIT1, NINJ2,
EZR, PTH2R, CD84, PATJ, RIN2, RBM7, COL14A1, TBX5, APBB1IP, LCT, PIEZO2, ATF1, MAD1L1, LOC283038, TULP4, SNTG1, HSD17B12, ATP5MF, ZSCAN25, BUD31, ADAMTS6, ABI2, FCRL4, SLC5A4, CD300E,
NXPE1, CCL28, DLG5, CHRNB4, CEP162, CST7, KIF6, MUSK, OR4C15, NFIC, CIBAR1-DT, MYO18B, ADD1, VWF, MMP26, GSTCD, RNF182, PTGR1, MIAT, CDYL2, ADAR, FILIP1L, COL21A1, DOP1B, UBASH3B,
EFR3A, PKD1L3, PRC1, NFIA, STIM2, LOC650157, NLRC5, RNF130, SPSB4, C1GALT1, PDCD11, ITIH3, FCRLA, NUF2, ABHD2, PARP4, LOC100505902, OR5W2, GLP2R, KLF13, NMT1, ASPG, GALNT10, TMEM86B, FNDC1,
GALP, GDF3, KCNJ10, GALNT7, MRAP2, NOM1, LOC100131289, BTBD1, MYCBP2, NCAPH2, GCOM1, ARHGAP29, PRRX1, LINC02915, PECAM1, CISD2, TANC1, ICA1, WDR36, ZNF295-AS1, LOC339529, IRAG1, NTSR1, HAVCR2, CCDC81,
LRRC71, TRIM31, BBS9, KRTCAP2, RPTOR, SNAPC4, VANGL2, EPO, RRP1B, MMP25, NUDT14, CCAR1, SV2A, RAB38, GFI1B, NAA40, MCTP2, S100A1, S100A2, ALX4, GSR, DDX50, EEF1DP3, CFAP263, OR5I1,
PPP1R10, SLC1A2, ADAMTS14, CIMAP2, ILF2, NBEAL1, QKI, UBXN4, CKS1B, PIK3C2G, ABCB9, MCM8, PREX1, SLCO5A1, SEC31B, SYNRG, VPS37A, GALNT17, RNF103-CHMP3, BTD, GPR83, MYO5A, PDGFRL, PTGS1, SDCBP2,
FRRS1L, COL4A3, PCDHA9, SUSD1, ZNF655, GXYLT2, UNC5CL, ATP9A, ST8SIA3, ABCC8, TTC12, MIR22HG, SLC10A7, URB1, FBF1, ZNF717, FAM222B, ZNF236, SULF2, COQ6, ARL3, DPY19L1P1, PARS2, OR6K3, SELENON,
PTCD3, ZCCHC24, SFR1, TRAPPC11, PDGFD, TMC6, MYO1H, LITAF, TIAM1, BLOC1S5-TXNDC5, NUP50, PITPNM2, SIN3A, CELA2A, GTF2E2, OLFM4, VPS41, MARK1, LMX1A, GPR137C, FAM161B, ACSL3, SLC36A1, LTA, H2BC5,
TYR, SOCS6, LRRC28, SH3TC1, HECW2, C11orf40, SLAMF9, ARHGEF38, ZNF264, CASK, RNF5, WWC1, ABL2, EYA2, CNKSR3, SERPINI1, RNF24, MIPEPP3, ARMH3, MPZL3, TJP2, NUGGC, LAMC2, RSPH6A, PRTFDC1,
CAMK4, KDM4A, TAS1R1, ARMC9, HAL, SERPINF2, PDE1A, CUEDC1, TNRC6B, RPL6, CYP1B1-AS1, MRPL38, BCL11A, PYHIN1, OPTC, ITGB3, ZNF639, LEF1, CASD1, SLC2A12, PTPN14, SLC24A3, RETREG2, SYT11, DNM1,
YWHAQ, CHD2, DDX4, SH3TC2, TXN, NUCKS1, C10orf90, PMF1, SLC30A4, CLEC12B, ENPP3, DAP, C6, OPRM1, SPATA7, ALDH5A1, RNF157, MARK2, CWC15, UNC13D, ST6GAL1, CNGB3, SLC6A3, ETV3, DNMT1,
CCN4, POTEA, GLCCI1, PTGS2, TRIM54, PMVK, RAC2, PTPN13, EFCAB11, LRP6, ARRB1, IQSEC3, TMC7, PKMYT1, AAK1, WDR33, KIF13B, S100Z, LPAR3, TUBA3C, IGSF9, SV2B, MORC1, OGDH, HLA-DQB2
